Recurrent Neisseria meningitidis infection
Homo sapiens, Human Phenotype Ontology gene annotations

Increased susceptibility to Neisseria meningitidis infections as manifested by recurrent episodes of Neisseria meningitidis infection.

Identifier: HP:0005381
Synonyms: Chronic menigococcal infection; Increased susceptibility to neisseria meningitidis infections; Persistent Neisseria meningitidis infection; Recurrent meningococcal disease; Recurrent meningococcal infection
Parent terms: is a Recurrent Neisserial infections; is a Unusual Neisseria meningitidis infection

Genes with this phenotype in their diseases (6):
- C5 (complement C5): complement component 5 deficiency (OMIM:609536, 2/2)
- C6 (complement C6): complement component 6 deficiency (OMIM:612446, 1/3)
- C7 (complement C7): complement component 7 deficiency (OMIM:610102)
- CFB (complement factor B): complement factor b deficiency (OMIM:615561)
- CFI (complement factor I): complement factor I deficiency (OMIM:610984, 2/3)
- MBL2 (mannose binding lectin 2): mannose-binding lectin deficiency (OMIM:614372)
